Organism: Mus musculus
Source: RegNetwork

Targets (200):
Vcp, Dpp8, Itga6, Gpr21, Ipo8, Sec14l1, Ube2a, Susd5, Grm3, Osbpl1a, Ube2d3, Cadm2, Dock1, E2f5, Tnrc18, Plagl2, Spout1, Esam, Ust, Ppp1cc, Snw1, Fbxl16, Atxn2l, Igf2bp3, Evi5,
Pdcl2, Kctd12, Cic, Cfap20, Pcna, Phf20, Btg1, Mtmr3, Hc, Rab2a, Flii, Tnrc6b, Fubp1, Ssu2, Eda, Matr3, Srsf2, Ubtd2, Il6, Rnf11, Tada1, Borcs6, Taok1, Ap4e1, Sos2,
Aldh1a2, Aqp9, Etv3, Fermt2, Hdgf, Prb1b, Ly6e, Rragb, Pgr, Tnks2, Nek7, Por, Mll2, Pcolce2, Hnrnph1, Pcdh9, Lrrtm2, Rhot1, Abi1, Wac, Gnb1, Lrif1, Tet3, Mbnl1, Asap2,
Zeb2, Ceacam1, Ramp3, Atp2b1, Strc, Khdrbs2, Chm, H13, Maf, Mecp2, Pax3, Arhgef9, F13a1, Pik3cg, Ascl2, Id2, Ldha, Pnpla6, Gm7334, Cnot4, Lin9, Satb2, Zfp868, Frrs1, Foxd3,
Hivep2, Rimbp3, Socs5, P2ry10b, Ogn, Usp8, Slc17a1, Mllt3, Oprm1, Klf4, Ly86, Nipbl, Klf6, Ireb2, Cops2, Adprh, Mindy1, Hoxa11, Rnf125, Thsd7b, Dnmt3a, Uevld, Cul2, Trh, Ppp2ca,
Mtus1, Spred3, Adnp, Pappa, Rnf19a, Ylpm1, Bmpr1a, Scara5, Dnmt3l, Zc3hav1l, Tmem134, Saxo2, Arid5b, Vezt, Rspo1, Adipor1, Osbpl8, Srsf10, Rybp, Yaf2, Il22, Crebzf, Gzmn, Tcfl5, Sar1b,
Trpc7, Cdh20, Tcf12, Eva1a, Hmga2, Cbx4, Pknox2, Zfyve16, Gem, Camk2g, Osbpl9, Atg7, Ctdspl2, Acp2, Dync1i2, Hdhd2, Foxp2, Dld, Rab5b, Ppm1e, Hnrnpr, Baz2b, Smr3a, Fnip1, Zmat3,
Elk3, Trib2, Senp8, Cdca4, Capn6, Optc, Vps35, Cpeb3, Msl2, Trpm3, Palmd, Gpr174, Fgfr1op2, Ube2d2a, 4930562F07Rik, Dio2, Dyrk1a, Cltc, Nudt13, Ccdc70, Alcam, Ythdf2, Sox13, Tmed11, Mroh9

Regulator: mmu-miR-154-5p
